Gene list: CDH1
Species: Homo sapiens
Database: Harmonizome dataset Pathway Commons Protein-Protein Interactions
Description: cadherin 1, type 1, E-cadherin (epithelial). This gene is a classical cadherin from the cadherin superfamily. The encoded protein is a calcium dependent cell-cell adhesion glycoprotein comprised of five extracellular cadherin repeats, a transmembrane region and a highly conserved cytoplasmic tail. Mutations in this gene are correlated with gastric, breast, colorectal, thyroid and ovarian cancer. Loss of function is thought to contribute to progression in cancer by increasing proliferation, invasion, and/or metastasis. The ectodomain of this protein mediates bacterial adhesion to mammalian cells and the cytoplasmic domain is required for internalization. Identified transcript variants arise from mutation at consensus splice sites. [provided by RefSeq, Jul 2008] (NCBI Entrez Gene Database, 999)
Link: http://www.ncbi.nlm.nih.gov/gene/999
Set type: interacting protein
Association: protein-protein associations from low-throughput or high-throughput protein-protein interaction data
Measurement: association by data aggregation

Genes (614):
MEP1B, CFTR, H3-4, SCRIB, POLR3A, MAGI1, DUS3L, HDAC2, RHEB, CAPZA1, CEP170, ADCY8, PLG, ARCN1, PVR, POLR1C, SFPQ, UCK2, BAIAP2, RPS9, LLGL2, SARNP, STXBP5, ZYX, RAC2,
DAB2, RPL32, CTNNB1, ZC3HC1, DDX28, MMP9, ZC3H15, MMP8, PHGDH, SEPTIN7, GMNN, SLC7A5, ACTG1, THAP11, LRRFIP2, RALB, SRC, AGT, ATP1A1, FLOT2, VPS51, COPB1, HSPA1B, CD59, HSPA2,
B3GAT3, RAB7A, IQGAP1, RPL19, PTRH1, XPO7, KRAS, RPS7, MSH2, EXOC4, LAMA5, PLEKHA7, PKM, SLC3A2, PTPRM, XPO1, RHOA, TFRC, CPT1A, SUB1, POLR3C, JUN, DRG1, MMP13, RPL17,
EFNA1, POLR2A, CTTN, CFL1, TJP1, ZEB1, CAV1, POLR2H, CAPN1, HSD17B4, MPG, ADD3, CSNK1D, RBM25, CIRBP, HADHA, SGPL1, AHNAK, RFC2, MYH9, SLC25A5, EPB41, CTNNA1, AP2M1, SEC61A1,
HAX1, MMP2, HLA-H, LGALS4, ADAM9, TACC3, SSRP1, LIG3, DYNC1H1, PTPN1, GDNF, CYTH2, RAB5A, RPA2, ACTG2, NOL7, ATP5F1A, CDC25C, ITGB1, DAZAP1, DYNC1LI2, PKN2, AP2S1, RACK1, COPB2,
CDC42, KIFC3, MYO1E, RFC1, E2F4, SORL1, DSTN, UBC, NEK2, FASN, RPS3, HNF4A, METTL17, HSPA9, RPN2, EPS8, ARF4, ATF2, AGPS, KRT1, EP300, MUC13, ADAM10, UCHL3, MAD2L2,
RPS6, CNBP, PIK3R1, MET, ADD1, CDC26, PSEN2, ALYREF, PSAP, MGME1, REPS1, GSTT1, CRYAB, TIAM1, VTA1, XRCC5, CSNK2A1, GSK3B, EXO1, ANAPC11, EPS15, MAPK3, HNRNPDL, RAB11A, SRP54,
RPS15A, HGS, AAK1, COL17A1, VCL, MEA1, CSNK2B, RPS25, NSF, PITPNB, EZR, SLC25A1, CCT6A, PTGES2, MUC2, XRCC1, H1-10, PTEN, PIK3CA, TSPAN8, ITGB4, PDZD8, ARHGAP8, MMP19, CLIC1,
ARF3, MMP7, SUSD1, HDAC1, RPL35, PTPRD, LIN7C, RAD17, CYFIP1, TMEM109, CCND1, XRCC6, ADAP1, NIPSNAP1, ACSL3, NECTIN1, GAPDH, MYO6, DIS3L2, ITGAE, TNS3, RPL23A, CAPZB, HNRNPAB, MS4A5,
RAB6A, CSNK2A2, CSNK1A1, ATP2A3, EHD4, EHD1, HNRNPA3, TAGLN2, MX1, PFKL, SFXN1, IGF1R, RPL23, XPNPEP3, RANBP1, AP2A1, HNRNPD, NUCLEOLIN, POLR2E, RPS11, NTPCR, NACA, MSH3, YBX1, PIPOX,
BZW2, FCHO2, PHLDB1, STX4, STARD10, RAB8B, HGF, SMARCAL1, SERAC1, SKI, SEPTIN2, SFN, RHOB, RPS26, NELL1, SLC25A3, CA9, ARHGAP32, PLLP, KRT9, RPS24, UBE2N, SAR1A, LDHA, RAP1A,
AXIN1, ALDH1B1, TRIM28, MMP20, FMN1, GCN1, AP1M1, PABPN1, VSNL1, HLA-A, HSP90AA1, G3BP1, ACBD5, PLD2, PARP2, RBM14, ANXA1, RPS14, POLG, TGM2, PRKDC, ENAH, CHMP2A, EGFR, FOXM1,
TMEM33, SNX9, ESR1, AIP, AFDN, ACTR3, APC, TFAM, H1-5, SMAD7, SET, NUMB, GLIS2, TPD52, POTEE, NECTIN2, MMP25, APH1B, RHOC, TTC39B, TMOD2, NKD2, BCR, FBL, RPS8,
EGF, RPS3A, TOP3A, EPS15L1, TJP3, RPL22, IGHA1, DTYMK, CD9, CDON, SDCBP, CNOT9, KRT8, CREBBP, BOC, ERBB3, RPN1, EPB41L2, AP2A2, DYNC1I2, GDF15, SPRR1A, WFS1, CANX, PKP4,
DIAPH1, CSTA, USP9X, PHB1, MYH14, CLINT1, CSE1L, PIP5K1C, PHLPP1, FGFR1, PCMT1, TPM3, SQOR, GNA13, AP3S1, ESYT1, PLK1, CDH3, CSNK1E, NONO, NSDHL, SH3BGRL2, RET, H3-3A, CASP3,
H2AC1, ARVCF, ACP1, FYN, LBR, VASP, ARF6, PIP5K1B, RBM4, APOA2, PSEN1, HSPA7, PLEKHA6, SVIL, PGAM1, ARL1, ARHGAP1, SPTBN1, ELAVL1, FANCI, TBC1D4, YES1, PHLDA1, ANP32B, RPS15,
LRRC59, POLR3B, ANAPC5, PTTG1, POLR3F, PLEK2, DBR1, ITGB7, PFKP, NAA15, NUDT4, LIMA1, RPS26P11, CDC16, HSPA5, CCNB1, PTPN9, VEZT, PTP4A3, LYZ, PIP5K1A, ACADVL, G6PD, CTNND2, SRP72,
HSPA8, LRPPRC, FER, RPL24, COA5, RPS10, HNRNPA2B1, MYO18A, HCLS1, CUL3, FRMD5, SCP2, ACTN4, SNX5, RPUSD3, MDM2, PRKD1, HNRNPA0, RPL27A, KPNB1, ACSL5, APOB, HNRNPA1, ANAPC1, NECAP2,
FUS, KRT18, MMP23B, PARP1, TTK, MYO7A, TFAP2A, RRM2, SEPTIN9, PDS5A, ARMC8, MMP21, POLR3E, EXOC3, DUSP23, BZW1, SNHG32, TIA1, MARCKSL1, YTHDF1, RNASEH1, AP2B1, ERBB2, CCDC59, ANO5,
CNN2, NIPSNAP2, CLTC, SLC25A24, SRPK1, GNA12, GNPAT, NDRG1, TIAL1, MMP14, CAPNS1, ADAM15, C19orf53, PIGS, LMNA, CTNNA2, CBLL1, RYK, PTPRF, RPA1, ECPAS, ARF5, SPTAN1, RABL6, HSDL2,
HSPD1, ANAPC4, CHMP4B, CYTH3, TAF1, SP1, VPS13A, RPA3, MMP27, CASP8, CDK1, MMP3, ALB, SEC22B, ANAPC7, IL1RAPL1, WSB1, KLK7, ERBIN, SEPTIN11, CLCA1, ATAD3A, SNX1, SSBP1, IRS1,
XRN2, RAP1B, MMP1, POLR3D, HNRNPH1, AJAP1, ETHE1, IGF1, YAP1, CDC27, SKP2, PTPN14, CLTCL1, RPL31, TLN1, HNRNPC, AJUBA, RALA, ATP2A2, ACTN1, HNRNPU, EPHA2, PATL1, CDR2, TRMT6,
POLG2, COPA, SCCPDH, HSPB1, MGAT3, CLTA, GNAI2, NEDD9, KIF5B, RPS13, SNAPIN, SRP9, RPL38, RRAS, HLA-B, CTNND1, APC2, DLG1, POLDIP3, SERPINB4, MAPK1, MMP24, MRPS23, PKD1, RPS4X,
GNA11, RAN, NCSTN, MMP15, MASP1, GFRA1, PLS1, ITGA6, EPCAM, ACTB, GRN, ARPC2, RNF2, ELOB, C1QBP, PSENEN, CYTH1, FDFT1, CDC23, DNM2, PPP1CA, HADHB, FAR2, RPS23, ERAP1,
AP1B1, AKT1, SRP14, MMP16, ERBB4, RBL2, LGALS3, ATP2B4, TRIM33, JUP, TPD52L2, TMOD3, FNTA, RAC1
